# nhr-6 (Nuclear hormone receptor family member nhr-6) (part 2 of 2)

Organism: Caenorhabditis elegans
Source: GTRD 18.06
Method: at least one ChIP-seq meta-cluster of the factor in the promoter, -1000 to +100 bp from the transcription start site

Bound genes, continued:
C47D12.2, puf-12, his-32, his-72, pig-1, 21ur-15024, Y37A1B.334, C25F6.6, spot-1, mrps-16, F25F6.2, F46H5.4, 21ur-12422, T16G1.9, F35F10.1, npp-18, F31F7.5, pycr-4, F20G2.7, ZK1067.10, C05D11.13, M163.17, spr-2, cpr-9, Y17D7B.2,
F44E7.9, orc-1, hcp-1, F17C11.15, nhr-142, ile-2, M57.t1, lem-2, alx-1, nspc-17, Y34D9A.3, pabp-2, B0412.7, 21ur-10524, T18D3.1, rpl-14, T24A11.8, ubxn-6, rbmx-2, 21ur-15338, Y71D11A.7, Y45F10D.7, D2024.4, rpb-4, Y7A9D.66,
B0272.3, 21ur-13227, tctn-1, Y40C5A.20, F08G2.10, pas-7, Y54G2A.28, czw-1, calu-2, mrps-10, 21ur-13673, tsr-2, T16G1.18, crt-1, T20B12.3, ZK994.t2, nduc-2, twf-2, vig-1, W06A7.6, C18H7.16, hsp-6, metl-2, chaf-1, K02A11.6,
T19F4.6, C02B4.t2, M106.6, C34C12.8, unc-33, rpr-1, mrp-5, Y47D3A.14, chk-1, Y105C5A.1272, 21ur-12138, aipl-1, atg-16.2, nifk-1, gmn-1, Y82E9BR.27, 21ur-12807, F54C9.12, R10E9.3, his-63, Y41C4A.11, T28B11.18, rbm-5, arx-6, set-4,
hpo-18, Y37E3.22, car-1, F35D11.4, C16B8.t3, F35C11.4, R53.4, snu-23, rpl-27A, pdhk-2, npp-21, ugt-20, T06E8.2, T14F9.16, let-526, W08G11.6, C56G2.21, hxk-2, spe-48, hmg-12, unc-112, W02F12.11, pif-1, C06B8.7, M03D4.78,
nduf-11, C07H6.2, chmp-7, nduv-3, AH10.8, F54C9.17, K03H9.5, C30E1.9, mig-38, lgg-2, his-62, micu-3, 21ur-2239, mrps-35, rps-13, rpb-10, 21ur-7955, immt-1, ubl-5, W06F12.8, abhd-3.2, F11G11.5, ZK970.10, F08G5.t2, T09B9.4,
txbp-3, T14F9.15, syx-5, 21ur-8889, ptrn-1, ZK1307.1, cpr-3, ccar-1, atp-2, bca-1, nhr-32, vtip-1, H08J11.8, W03C9.9, dhs-1, C34B7.1, F19F10.11, gldi-8, enpl-1, T14B4.3, F07H5.5, ZK829.7, C18E9.5, 21ur-14312, dnj-28,
F14B8.t1, his-60, ego-2, Y55F3BR.9, F46F3.18, T18D3.9, mir-56, F53H2.3, F09B9.7, C28G1.2, Y92H12A.8, magi-1, F13H8.2, eif-3.H, T05A10.8, gcy-33, C16C2.10, kvs-3, sre-1, chtl-1, T22C1.11, hrpu-2, vps-28, spig-18, B0212.t1,
21ur-8911, 21ur-14513, tag-123, ints-1, F26G1.1, C17H12.2, fip-4, ears-2, prcc-1, Y55F3BR.15, natc-1, pqn-21, mir-354, rpl-31, T28B11.1, cct-5, 21ur-13005, C07H6.9, T04F8.2, dpy-11, T06E6.1, Y105C5B.19, Y71H2B.8, noca-1, F58D5.t1,
Y17G7B.8, F35E12.9, tag-267, F56C9.10, rab-18, crn-1, 21ur-12983, T28F4.1, R02F2.7, 21ur-6573, clc-20, dhs-25, calf-1, 21ur-11705, H35N09.2, F38A5.2, rnp-6, C17G10.11, jun-1, C17H11.2, linc-84, shc-1, sls-2.4, yars-2, 21ur-981,
btbd-10, nhr-190, rbm-3.1, C09H10.11, his-5, algn-14, C16H3.t1, wht-7, mstr-1, rib-2, F56H9.2, K11G12.6, F31E8.21, snx-1, C15H11.11, W02H5.17, Y58A7A.3, 21ur-4887, T28B11.5, adah-1, col-8, 21ur-10291, 21ur-8859, C09E7.7, marc-4,
F25F2.1, C09G1.2, ttx-7, inf-1, T19C4.11, W05B2.8, unc-50, unc-37, vps-33.1, F12F6.17, C25A11.2, 21ur-3402, Y50D7A.8, K02A4.11, madd-3, C30B5.2, F52B11.5, Y34B4A.7, F42A9.8, F57A8.1, arf-5, C50E3.5, ztf-13, Y55F3BR.19, F54D5.21,
ntl-11, C35E7.4, C07A9.9, sap-140, Y71G12B.30, lin-61, T20F7.1, ppm-1.G, Y65A5A.t2, tsp-21, 21ur-14171, sir-2.2, Y43F8C.3, ccz-1, ZK546.18, islo-1, sru-48, pes-9, F39H11.1, Y53G8AR.10, T24D8.14, pqbp-1.2, arf-6, T05A12.4, Y75B12B.12,
unk-1, mir-55, T25C12.6, 21ur-14854, let-630, 21ur-12496, dhs-11, cdt-1, mcm-3, F46F3.10, T06D8.11, pigl-1, pus-1, prel-3, natb-1, fbxl-2, dpm-3, eat-16, F44B9.8, F09E5.18, R74.11, his-4, C52E4.14, dot-1.1, cyn-8,
rsr-1, aps-2, timm-23, R03G5.6, alg-2, bir-1, C14F5.10, tfg-1, R08C7.11, pcrg-1, Y119C1A.1, F30H5.4, 21ur-11631, F10C1.14, vha-1, F15G9.t1, set-16, 21ur-13318, T21B4.t1, gtsf-1, K02E2.11, C50B8.4, sec-62, ttc-4, C29E4.12,
ZK688.5, F11H8.6, 21ur-4977, szy-20, C02B4.t1, klp-7, fce-2, cpi-2, dkc-1, K08B12.6, C04A11.2, pbs-1, cdc-6, itsn-1, rbx-1, mdt-1.2, aakg-5, dhhc-7, 21ur-11168, 21ur-150, C45G9.11, F42F12.14, C05E7.t3, ints-11, eif-3.I,
F38A1.8, tos-1, fbxa-90, swsn-3, dnc-1, R11H6.5, din-1, C25F6.t4, nduv-2, 21ur-12719, mrpl-35, W09G10.t2, mif-3, dvc-1, hex-3, T23H4.t1, F11C1.12, scm-1, sac-2, zfp-1, Y106G6D.5, sup-24, C25F6.11, ints-2, abhd-12,
F43A11.8, sec-61.B, F25H2.15, VF15C11L.2, lin-9, ubxn-2, cids-2, chup-1, M117.12, smc-3, W03F8.4, atad-3, F07C3.9, stc-1, ifbp-1, sys-1, 21ur-15374, vkmt-1, ucr-2.2, C36B1.16, K11H3.9, myrf-1, F09E10.14, 21ur-3045, F56F3.11,
F10E9.11, Y41E3.1, ZK470.2, valv-1, 21ur-11063, vars-1, gmeb-1, bath-36, arp-11, F11A1.t2, rpl-36, mmad-1, 21ur-4921, F46F2.12, fbxa-37, F29D10.6, Y75B12B.16, M04B2.11, F38H4.16, R03E9.8, mir-5549, ints-4, wdr-46, Y41E3.459, F01D5.14,
kbp-4, 21ur-3210, C14F11.21, 21ur-6509, prmt-9, W02H5.11, smg-8, bath-38, 21ur-9245, Y55F3BR.17, W05H9.4, pas-4, rpl-28, rpl-23A.2, pqn-27, inx-15, ubc-3, H06I04.13, Y65B4A.8, pqn-59, ndua-2, dcp-66, citk-2, F01G4.6, flcn-1,
F19B2.5, K09D9.1, mtm-5, C52E2.2, npp-6, R13A5.7, aagr-2, C10G11.6, F53A2.9, mex-1, tub-2, C09B9.t1, pdp-1, cdap-2, ahsa-1, nfx-1, taf-12, B0496.1, F47F6.13, dnsn-1, C24H12.4, F44E2.9, mif-1, jmjd-4, Y40C5A.21,
selt-1.1, ppm-1.H, C24F3.2, disl-2, K07C5.13, ipla-3, dhs-8, C03A3.4, T24B8.19, F10G7.9, W06H8.12, dnj-13, eif-1, T27E9.2, akap-17A, jtr-1, C08E8.12, T01B6.8, let-99, sup-26, unc-61, 21ur-10433, F53G12.12, K04B12.2, cdk-9,
arle-14, 21ur-6072, 21ur-1359, tag-280, W01D2.7, mig-5, mrps-7, unc-115, T24G10.2, B0361.11, vps-45, F35D2.17, set-26, ruvb-2, memb-1, 21ur-7910, otub-2, fbxc-19, C41C4.9, Y54G11A.2, K12H4.5, clpp-1, gob-1, tag-65, npp-14,
F49D11.12, cdk-12, nucl-1, F54C9.14, C25F6.15, 21ur-12748, 21ur-14129, fbxa-76, rsp-2, clp-4, ndx-6, attf-3, snt-2, mob-3, W03G11.t1, slr-2, sws-1, D1007.22, sls-2.2, mrps-12, F23H11.5, K09G1.1, T06G6.15, spsb-1, glr-6,
ZK265.10, snfc-5, pas-3, Y37E11AM.2, Y49F6B.2, C14F11.12, F12F6.16, unc-45, K02C4.8, swsn-1, D1046.6, B0250.15, F27D4.4, atp-1, F13B12.1, F11A10.6, R53.9, mrpl-40, nmgp-1, cox-6B, M163.1, cpf-1, 21ur-15210, Y106G6E.7, bag-1,
21ur-7860, R04A9.t1, F46H5.2, ZK1127.5, 21ur-10890, Y54E10A.25, mir-58.1, rpl-10a, Y53C12B.1, Y65B4BR.10, 21ur-11567, mdf-1, elof-1, rod-1, dpy-23, T10B5.13, apm-1, F20D12.10, cdk-5, Y57E12AL.6, F17C11.11, Y56A3A.7, egl-30, Y75B8A.19, 21ur-15046,
DY3.8, grk-1, Y116A8C.50, lev-11, T06D8.17, mdt-6, frm-10, let-70, W04D12.2, tag-335, F31A3.5, eor-2, Y56A3A.33, har-1, F33C8.9, spk-1, his-59, B0350.80, act-2, F16G10.6, C17D12.t1, mdt-9, pph-5, rsa-1, F46H5.3,
21ur-12911, cyn-1, orc-5, lsy-13, ran-1, Y47H10A.5, fan-1, cdk-7, Y39E4B.6, mek-1, copd-1, mir-2207, rde-10, rps-28, vnut-1, mak-2, mrpl-34, C05D2.16, sym-2, K11C4.6, ZK899.2, eef-1B.1, K10D6.14, ethe-1, chd-7,
Y97E10AR.6, B0546.4, riok-2, pfd-6, bre-4, gex-3, 21ur-14704, Y39B6A.5, pqn-70, 21ur-2237, 21ur-3995, dpy-30, C01F1.6, 21ur-5629, rde-2, R10D12.13, F55A11.11, C56C10.15, arrd-20, eef-1G, R151.12, rpl-18, 21ur-13979, C04A11.t1, dnj-9,
spgt-1, T02E1.9, try-5, wbp-4, R06C1.4, dgat-2, F21C3.t1, hrg-1, F37C12.10, F40F11.3, Y17G7B.25, Y53F4B.11, T04F8.7, F29D10.7, uncp-18, nep-26, imb-2, T03G6.t1, mrpl-55, hmr-1, cisd-3.1, rbm-12, ufd-2, F45B8.9, mig-22,
T04C12.18, R53.11, maa-1, imb-1, F25F6.t2, T07D3.12, ZC443.8, T08G5.18, Y42H9AR.1, taf-4, Y56A3A.31, vha-15, mboa-2, WBGene00195249, bra-1, rpsa-1, cul-2, 21ur-944, H28G03.2, K10H10.11, rbm-7, F37C12.21, bath-42, cyb-1, hars-1,
D1037.1, cdk-4, F32A11.1, hmgs-1, T14F9.2, prp-18, ZK970.11, strm-1, 21ur-15547, syd-2, num-1, zip-12, rpb-11, plc-4, ZK484.9, T06C12.16, Y55F3BR.1, ciao-1, baf-1, C14B9.15, ZK816.8, gap-3, F32D8.5, mir-90, Y7A9D.63,
xbp-1, Y36E3A.2, R04D3.t3, nhr-56, 21ur-2722, ZK1290.22, Y55B1AR.2, Y38A10A.8, eif-2Bbeta, slrp-1, lgc-25, 21ur-2427, F38B7.15, tat-4, Y15E3A.8, taf-11.3, F28A12.9, F25G6.9, fbxa-128, C50B6.3, dap-1, C18A11.13, C27C12.4, klp-18, vps-24,
rpl-5, prp-8, ari-1.1, K12H6.12, fum-1, K08B5.t1, R06F6.12, Y81G3A.1, C04A2.10, cyc-2.1, mir-240, hst-2, gas-1, srp-7, 21ur-7559, ntl-2.1, F36A2.7, F41H10.5, C05G6.t1, ndua-5, npp-8, pash-1, 21ur-5791, F28D1.13, nmat-2,
vha-16, zfp-3, rpt-2, W02D9.2, tag-30, ubr-5, sur-7, ostf-4, prx-13, T11G6.2, H06I04.11, C51F7.4, eif-3.J, K02A4.9, mev-1, K11H12.13, peb-1, rab-11.1, cas-1, C41C4.11, rad-50, W06H8.5, nhr-178, apa-2, F59B1.8,
F44E7.17, hsp-110, C46F11.4, B0393.12, hsp-3, chat-1, cec-5, fkh-7, K04C2.t3, cox-10, nduf-9, nipa-1, F35H8.10, nhr-184, sel-9, klp-13, 21ur-11069, F54F2.13, R03E1.t1, rps-3A, 21ur-3824, vps-60, lig-4, miz-1, 21ur-1655,
clc-26, nxf-1, H06A10.t1, rps-11, acs-19, lec-9, sto-4, Y43E12A.2, mir-53, linc-153, 21ur-13014, Y71F9AR.2, gmps-1, acbp-6, cct-1, haf-3, vha-8, Y75B8A.18, mir-74, elb-1, mir-54, F59C6.15, Y73B6BL.282, rad-51, F54D5.5,
K02A4.4, F49E2.5, adr-1, panl-3, tax-6, K07D4.2, K02A11.5, cnx-1, nuo-1, 21ur-4752, mrps-21, H14E04.2, C28H8.14, C07E3.15, tmem-107, pkc-3, pfd-3, F22B3.16, Y54G2A.40, AH9.7, 21ur-8870, vbh-1, kin-20, R02F2.4, W04B5.5,
21ur-8976, manf-1, ndua-8, Y73B3A.23, C17G1.5, smc-5, nsph-1.2, 21ur-12279, acdh-9, B0041.9, mai-2, arp-1, F57A10.2, snpc-3.4, nxt-1, rpl-36A, Y75B8A.31, arv-1, bop-1, ubq-2, lec-1, F09G2.14, C37H5.15, F48C5.7, 21ur-6544,
hrpu-1, H09I01.2, T13F2.2, C02B4.13, F38E11.10, C28G1.9, C37H5.5, 21ur-3915, inx-12, pinn-1, F22B3.19, mans-3, C18B12.9, mask-1, F02D10.14, tspo-1, T28D6.10, K02B9.6, F08F3.12, C37H5.16, 21ur-81, ZC412.t2, tin-9.2, 21ur-11083, hsp-1,
M02H5.8, K02A6.3, F25H2.4, ama-1, 21ur-6692, ttc-37, F21D5.7, 21ur-4225, osta-3, F26H11.4, angl-1, 21ur-3962, nurf-1, K07C10.6, Y46G5A.40, spg-7, cpf-2, Y39G10AR.26, sop-3, vamp-8, F57B10.17, sly-1, K02B9.9, cpi-1, F46G11.19,
rpn-3, atp-3, C09B7.2, ZK822.t1, ZK622.8, mel-46, W03C9.t1, nbet-1, ikke-1, cye-1, C13B4.5, F49B2.8, F10E9.7, tyr-3, met-1, M02B7.2, F26E4.7, fipr-17, T22A3.t1, Y17D7B.3, Y39B6A.3, Y49E10.16, thoc-5, F48A11.4, F49D11.t2,
wee-1.3, nhr-132, F19C6.11, sax-1, dpy-27, 21ur-8209, npp-15, C53H9.2, dod-6, ZC443.3, icd-1, T04C12.16, hrpk-1, K03C7.14, ags-3, C52E4.8, Y62E10A.20, eef-2, 21ur-4564, K08A8.4, Y59E9AL.36, ccch-1, nhr-12, aagr-3, ZK632.16,
cgt-3, ppm-1.A, mcrs-1, hsp-43, rec-1, serp-1.1, C16A3.11, rpl-37.1, F22E12.10, lpd-7, cwf-19L1, nhr-68, R10E8.8, coh-1, 21ur-13256, C29E4.13, ppk-3, Y59A8B.37, cdc-73, ubc-12, Y92H12A.t1, B0365.10, 21ur-13226, sec-61.G, K05C4.7,
linc-108, hum-8, dld-1, cpn-3, Y43B11AR.7, Y82E9BR.3, C55A1.7, 21ur-6715, F29A7.3, dagl-2, T14F9.19, smr-1, larp-1, ZK632.11, ifet-1, wshc-2, LLC1.120, W09D6.t2, rpn-11, Y47D3A.1, Y51F10.7, nhr-256, F29B9.11, ccch-3, 21ur-11548,
hel-1, F46F3.6, F46B6.15, Y55F3AR.2, 21ur-14492, T23F11.10, nra-2, cyb-3, atg-9, myrf-2, npp-5, pvf-1, F26F2.7, efl-1, rsp-8, kle-2, rps-15, W03D8.2, aco-2, ccdc-47, nduf-7, F21C10.10, wbp-11, cic-1, malt-1,
K07C5.11, K07A1.19, tag-342, R07E4.5, ZK402.3, sec-16A.2, W08E12.7, farl-11, M7.15, gsp-2, F46G11.t1, F08G2.11, Y24D9A.10, fubl-3, reps-1, rbm-3.2, M02F4.t1, K11D9.7, usp28, T05A12.3, T07H6.t2, ZK507.t1, D2021.5, W02H5.2, 21ur-13946,
21ur-14981, W06H8.15, W08E3.4, K01D12.18, T04A8.17, slc-25A42, Y32H12A.8, T14F9.20, F28H6.4, vps-15, phka-1, Y37E11AL.3, T03F7.14, ZK632.10, C04C11.16, K02E10.4, mir-2213, bli-6, ctf-4, pes-5, 21ur-10811, F57B9.1, R01B10.7, ran-4, F26F12.11,
C47G2.6, unc-108, Y38C1BA.1, ubc-19, rpn-9, E02H1.1, F39G3.3, 21ur-12288, aakb-2, polh-1, coa-3, ZK792.10, paqr-1, act-3, mir-43, T24H10.1, linc-100, F46G11.t2, clc-19, gly-9, uba-5, ZK622.1, 21ur-8766, smu-1, M04F3.4,
swsn-2.2, F41D9.t3, F35H8.t1, pph-4.2, cyn-5, alg-5, 21ur-8564, C28G1.t1, 21ur-10079, R13D7.5, Y69A2AR.1, R04D3.t2, H27M09.5, Y116A8C.9, F25H9.7, ipla-6, Y69E1A.15, pdi-2, cyn-4, ssb-1, 21ur-1357, C54E4.10, tag-325, F47D12.9, mir-65,
21ur-14665, rtfo-1, C34E10.10, linc-92, bub-1, F20H11.4, F31F7.6, fbxa-209, tasp-1, rotr-1, linc-27, sas-4, F57C2.5, rab-3, 21ur-5477, rtw-5, exc-15, clh-5, idhg-1, dhhc-14, ska-3, dli-1, 21ur-8108, mtss-1, Y17G9B.5,
mca-2, mrpl-23, Y7A9D.65, Y106G6H.16, Y15E3A.13, C18A11.t1, mus-101, R12B2.6, rpa-2, his-6, lin-49, ins-39, C14B9.10, 21ur-7304, rfl-1, chaf-2, C06B8.15, ZK154.4, nrd-1, dlc-1, clec-53, 21ur-13, pole-1, C26D10.3, Y23H5B.7,
T10B9.12, pfd-1, 21ur-12120, dcap-1, Y111B2A.12, lin-66, M117.3, fkb-1, F17C11.16, Y24D9A.9, clec-186, WBGene00019359, 21ur-7725, F09E5.3, sod-2, flap-1, sto-1, 21ur-7629, ZK783.t1, cap-2, wapl-1, F25H8.2, cct-7, rnp-2, 21ur-15008,
btbz-2, mut-15, hda-6, 21ur-9197, F42H10.2, alh-9, F25F6.3, K02C4.2, F53B2.8, pbs-7, H35N09.t1, rpl-10L, 21ur-1645, W01C9.6, C06A1.9, R12E2.17, cwc-15, Y53G8AM.8, hum-5, F57F5.t1, rnf-121, npp-22, K01G5.11, T24H7.6, rab-5,
sec-3, gcn-1, F33H12.7, hrpa-1, tmed-10, F28F8.9, F39B2.14, T28B4.t1, ivns-1, Y15E3A.5, F54H12.9, mrck-1, mafr-1, sup-37, F53B1.2, Y54E10A.10, F27C1.2, smc-6, ufd-3, rad-23, F07F6.2, B0302.5, T22C1.12, nucb-1, T13H2.9,
Y71A12B.30, 21ur-13616, his-37, idha-1, F38G1.t2, C43G2.30, lit-1, gpap-1, hcp-6, F38B7.16, Y94H6A.5, K08D10.13, C04A2.16, Y48A6B.3, 21ur-9930, K11H12.8, ubxn-3, elo-9, Y22D7AL.10, ndk-1, paf-2, imp-3, F18E3.13, B0524.6, F52E10.8,
R13H4.11, col-3, F21F3.6, bmy-1, C08F8.13, rpl-35, sls-2.18, ubh-4, 21ur-1368, mcm-7, F22E5.13, F59A6.11, sls-2.17, T20G5.15, C13B4.t1, C25A1.16, sel-10, mir-64, apb-1, rps-18, T01G1.t2, lact-9, set-21, rsp-3, cup-2,
ZK622.6, nhr-47, rps-14, tiar-1, nhr-151, Y54E10BR.2, F08G5.18, tir-1, F54E7.10, C06A5.3, T08G5.3, allo-1, sup-6, srz-62, famh-136, B0412.6, ncs-2, ZK377.13, fbp-1, T04C12.24, chst-1, sna-3, rnh-2, 21ur-6651, Y7A9D.t3,
isp-1, F38E1.6, cutl-23, F08G5.t3, Y62F5A.12, 21ur-6745, F53E10.6, eel-1, C45G9.2, 21ur-13331, F44E7.4, ceh-39, nlp-76, F52D10.7, C01G12.12, W04A8.2, mrps-6, R01H2.8, 21ur-11634, 21ur-2132, ari-1.4, tag-124, C30C11.12, Y54E10A.26, 21ur-4368,
srpr-1.2, F21G4.1, Y48B6A.21, hil-3, sls-2.16, eif-3.C, pcn-1, meic-1, lin-28, F28F8.11, C47G2.4, clec-104, 21ur-11966, pir-2, K09A9.9, mdt-22, dnj-11, T10B10.t1, ubc-25, 21ur-8271, F32D8.14, 21ur-12756, F33A8.11, lid-1, F07H5.13,
F01D4.5, mir-42, K11H3.t2, K07E3.1, ppm-2, cfim-1, F25E5.1, gpa-1, gon-4, kbp-3, C07A12.19, 21ur-4713, 21ur-8482, F41A4.3, hsr-9, W03A5.2, ent-2, dlg-1, sqv-3, F40E12.1, H27M09.6, C02B8.6, rpn-5, lin-13, swsn-6,
K02G10.9, snr-2, cyc-1, acy-3, aak-2, F42F12.t1, F22H10.2, linc-82, R11.t3, R11H6.2, K03C7.7, 21ur-6082, F32E10.10, 21ur-5252, cav-2, clec-150, mdl-1, cdk-11.2, phb-2, clec-265, cmtr-1, F15G9.t2, F56C11.3, eif-3.E, mog-3,
F29C4.12, lsm-7, gly-7, Y73C8B.2, endu-1, hpo-10, F47E1.15, zipt-9, C06B3.7, ska-1, F11C3.1, Y71F9AM.7, prmt-1, rpl-41.2, umps-1, eif-3.B, imb-3, rga-8, F31E3.10, R05G6.4, vpr-1, nhr-206, rhy-1, R07E4.3, scc-2,
C09G9.1, E02D9.1, R04F11.2, mir-8192, mcm-10, T09B4.t1, R05F9.14, C30G12.9, 21ur-6356, hpr-17, mrps-34, mir-8186.2, nstp-8, his-3, nfya-1, C17D12.15, K08B12.9, rfgp-2, Y49F6B.8, agt-2, C02B4.3, ify-1, csb-1, F26E4.16, rsp-6,
puf-9, K07B1.7, F08F3.8, mrpl-28, rpl-8, chca-1, nog-1, rad-54.L2, mrpl-18, T21E3.2, Y53F4B.9, 21ur-9076, C18B12.4, pdi-6, nape-1, rplp-2.1, sdz-35, swt-4, sav-1, F35A5.t1, W01G7.4, C49F8.10, C23H4.6, T13F2.6, T28B4.14,
F09C8.2, C47E8.4, C53A5.18, T28B8.1, pdi-1, trap-2, F36H1.13, mut-16, K08F4.3, sup-39, T07A9.15, tomm-20, eif-1.A, sgt-1, nol-56, pqn-42, C32D5.7, fzy-1, R151.11, C34D10.3, miga-1, fust-1, F14B8.5, rpl-3, lin-36,
pifk-1B, gdh-1, Y48G8AL.18, sip-1, C24G6.12
